CHI3L1
Homo sapiens, Harmonizome dataset Pathway Commons Protein-Protein Interactions

chitinase 3-like 1 (cartilage glycoprotein-39). Chitinases catalyze the hydrolysis of chitin, which is an abundant glycopolymer found in insect exoskeletons and fungal cell walls. The glycoside hydrolase 18 family of chitinases includes eight human family members. This gene encodes a glycoprotein member of the glycosyl hydrolase 18 family. The protein lacks chitinase activity and is secreted by activated macrophages, chondrocytes, neutrophils and synovial cells. The protein is thought to play a role in the process of inflammation and tissue remodeling. [provided by RefSeq, Sep 2009] (NCBI Entrez Gene Database, 1116)

Link: http://www.ncbi.nlm.nih.gov/gene/1116
Set type: interacting protein
Association: protein-protein associations from low-throughput or high-throughput protein-protein interaction data
Measurement: association by data aggregation

Genes (354):
DNM1 KIF5A ITGB2 HSP90AA2P PPP2R2A RPS6KA1 DNM2 CAT RPS6KA3 DNAJA2 POLD1 RRM1 ESYT2 LRRC8C IPO5 EIF4G3 ATP4A FAR1 USP15 ERLIN2 LPCAT2 DLST CTPS1 BAG6 DDOST
TNPO1 CSDE1 QARS RBBP4 PSMD11 IMMT XPOT ATP6V1B2 FASN ERLIN1 KHSRP CCT2 CAPN2 ALAD XPO4 HSPA9 PPP1CA HSP90AB1 AFG3L2 HNRNPR CCT8 PDHA1 MCM6 DCTN2 HARS1
PSMD13 CPT1A DNM3 KIF5C PSMD7 WDR77 CCT6A MOGS OGDH GNAI3 GNAO1 EIF4G1 PRMT5 SRPRA PAICS PDIA6 DYNC1I2 ATG7 MCM4 PABPC1 RPS6KA2 DDB1 PSMD3 IPO9 ADK
FKBP8 VDAC2 NEK9 EXOC5 SERPINH1 ACOT8 GRK3 PLS1 NUCLEOLIN DHCR7 PFKP XRCC4 HSP90B1 PRR4 PRMT1 TIMM50 PSMD1 ESYT1 EEF2 CANX NCAPG HSP90AB4P IARS1 PSMD6 TARS1
DNAJA1 CSE1L PSMD12 SCAMP3 GNAL CAMK2D PFKL GALK1 STAT3 MYO1F COPE EEF1G EIF3F PPP1CB HSP90AB2P COPB2 ATP1A1 MTA2 BZW2 PTK2B FAF2 PCBP2 RPLP0 CNOT11 SCFD2
OGDHL ATAD3C TUFM UBE3C ARHGEF2 TECR CORO7 CAP1 UQCRC2 PLS3 XRCC5 IKBKG KCTD12 CCT7 VCP IDH1 DHX9 ATAD3A TUBAL3 ACTN2 GART ACTG2 NCKAP1L SLC25A24 LCP1
SLC3A2 GFPT2 IPO8 IPO7 SEC23B ARHGAP4 RNH1 RARS1 SH3BP1 KLC1 GMPS PRKAG1 LPCAT1 PPA2 MARS1 MCM2 CPSF6 PRKACB TUBB3 NOMO1 KIF5B TPP1 PRKCD WASHC5 PPT1
XPO7 ACTN1 TRAP1 PPP2CB ATP2A1 GFPT1 GARS1 SDHA HNRNPM AP2B1 AHCY HADHA BUB3 AP3B1 SQOR CARD9 TMPO ALDH1L2 UBA7 NDUFS1 NONO EIF3H ILKAP HSPD1 ZWILCH
ACTN3 CSTF3 RNPEP COPG2 HEATR3 HADHB ERGIC3 TUBB1 CYFIP2 PDCD6IP CUL4B ATP2B3 DNAJC9 PSMC4 ATP1A3 EIF3B GNAI2 MYO1E MSH2 HAT1 PABPC4 SFXN3 OPLAH CLTC DOCK8
SLC7A5 SLC25A13 ELMO2 PSMC5 APEH SCCPDH ATP5F1B LRPPRC CKAP4 STXBP2 CUL4A ATP1A4 DNM1L PPP1CC LARS1 PLIN3 SLC25A12 CAPZA1 SEC63 ACLY ATXN10 ZMPSTE24 SERPINB8 CYRIA ATL3
DHCR24 LANCL1 COPA GNA13 SCYL1 TNPO2 CCT3 CLGN ALDH18A1 CARS1 TUBB8 ATP2A2 XPO1 LMAN2 CDC37 PRKDC EIF3D NIBAN1 VPS35 KARS1 IKBKB MAPK1 IDH2 DARS1 ATP2A3
OTULINL BABAM2 GNA12 EIF4A2 GNAT3 HNF4A PSMC6 AGPAT5 AARS1 EFTUD2 ATP1A2 PDHB EIF4A1 COLGALT1 HSP90AA4P CNOT10 COPG1 PABPC3 ACTG1 PLAA ABCD1 XRCC6 TUBB4A HNRNPD DYNC1LI2
SURF4 FDFT1 IMPDH2 HSP90AA1 PLOD1 GRK2 SF3A1 PRKACA NSF ATP2B2 ALDH2 SUN2 VARS1 SMARCB1 ATP2B4 ACTN4 EEF1D CAND1 UBA1 COPB1 NCSTN CNOT3 CYRIB ATAD1 ATP6V1A
DPYSL2 SART3 PSMD2 TRIM28 IKBIP HNRNPH1 GNAS ARHGEF7 CYFIP1 MYH9 PHGDH M6PR DHX15 OLA1 ATP2B1 TRIP13 PSMC3 KTN1 NRDC SLC1A5 PCBP1 CCT5 AP1B1 KPNB1 PSMD14
SYNCRIP AIMP1 ATP6V1H CTPS2
